GO term: translation
Species: Saccharomyces cerevisiae S288C
Database: Gene Ontology annotations
Description: The cellular metabolic process in which a protein is formed, using the sequence of a mature mRNA or circRNA molecule to specify the sequence of amino acids in a polypeptide chain. Translation is mediated by the ribosome, and begins with the formation of a ternary complex between aminoacylated initiator methionine tRNA, GTP, and initiation factor 2, which subsequently associates with the small subunit of the ribosome and an mRNA or circRNA. Translation ends with the release of a polypeptide chain from the ribosome.
Identifier: GO:0006412
Synonyms: protein translation
Parent terms: is a macromolecule biosynthetic process; is a protein metabolic process; part of protein biosynthetic process
Child terms with annotated genes: cytoplasmic translation (203); translational initiation (73); translational elongation (348); translational termination (20); tRNA aminoacylation for protein translation (37); mitochondrial translation (162); maintenance of translational fidelity (19)
Aspect: biological process
Further genes annotated only to more specific terms: 513
Evidence codes: IBA biological aspect of ancestor; IEA electronic annotation; IMP mutant phenotype; TAS traceable author statement

Genes annotated directly (2):
- UTP11 (rRNA-processing protein UTP11): involved in, IMP PMID:12068309
- RPS14B (40S ribosomal protein uS11 RPS14B): involved in, TAS PMID:9559554; IEA; IBA

Genes annotated directly: involved in, IEA (148):
- RPL37B (60S ribosomal protein eL37 RPL37B)
- RPS13 (40S ribosomal protein uS15 RPS13)
- HER2 (glutamyl-tRNA(Gln) amidotransferase subunit HER2)
- RPS26B (40S ribosomal protein eS26 RPS26B)
- RPL28 (60S ribosomal protein uL15 RPL28)
- RPL32 (60S ribosomal protein eL32 RPL32)
- RSM18 (mitochondrial 37S ribosomal protein bS18m RSM18)
- RPL38 (60S ribosomal protein eL38 RPL38)
- MRX14 (mitochondrial 54S ribosomal protein bL34m MRX14)
- RPS16B (40S ribosomal protein uS9 RPS16B)
- IMG1 (mitochondrial 54S ribosomal protein bL19m IMG1)
- MRP20 (mitochondrial 54S ribosomal protein uL23m MRP20)
- RPL6A (60S ribosomal protein eL6 RPL6A)
- RPS0B (40S ribosomal protein uS2 RPS0B)
- YML6 (mitochondrial 54S ribosomal protein uL4m YML6)
- MRPL8 (mitochondrial 54S ribosomal protein bL17m MRPL8)
- RPS16A (40S ribosomal protein uS9 RPS16A)
- RPS17B (40S ribosomal protein eS17 RPS17B)
- RPL26B (60S ribosomal protein uL24 RPL26B)
- RPL39 (60S ribosomal protein eL39 RPL39)
- RPS21B (40S ribosomal protein eS21 RPS21B)
- RPS29A (40S ribosomal protein uS14 RPS29A)
- MRPL23 (mitochondrial 54S ribosomal protein uL13m MRPL23)
- RSM19 (mitochondrial 37S ribosomal protein uS19m RSM19)
- CDC60 (leucine--tRNA ligase CDC60)
- RPL27B (60S ribosomal protein eL27 RPL27B)
- RPL41B (60S ribosomal protein eL41 RPL41B)
- RPL20B (60S ribosomal protein eL20 RPL20B)
- RPL36A (60S ribosomal protein eL36 RPL36A)
- RPL35B (60S ribosomal protein uL29 RPL35B)
- RPL9B (60S ribosomal protein uL6 RPL9B)
- RPS20 (40S ribosomal protein uS10 RPS20)
- MSM1 (methionine--tRNA ligase MSM1)
- RSM10 (mitochondrial 37S ribosomal protein uS10m RSM10)
- RPL19B (60S ribosomal protein eL19 RPL19B)
- RPL4A (60S ribosomal protein uL4 RPL4A)
- RPL16B (60S ribosomal protein uL13 RPL16B)
- VAR1 (mitochondrial 37S ribosomal protein VAR1)
- RPL21A (60S ribosomal protein eL21 RPL21A)
- MRPL16 (mitochondrial 54S ribosomal protein uL16m MRPL16)
- RPL23B (60S ribosomal protein uL14 RPL23B)
- RPL17B (60S ribosomal protein uL22 RPL17B)
- RPL40B (ubiquitin-60S ribosomal protein eL40 RPL40B fusion protein)
- RPS19A (40S ribosomal protein eS19 RPS19A)
- RPS8B (40S ribosomal protein eS8 RPS8B)
- RPL27A (60S ribosomal protein eL27 RPL27A)
- RPL35A (60S ribosomal protein uL29 RPL35A)
- RPS7A (40S ribosomal protein eS7 RPS7A)
- MRPL6 (mitochondrial 54S ribosomal protein uL6m MRPL6)
- IMG2 (mitochondrial 54S ribosomal protein mL49 IMG2)
- RPS24B (40S ribosomal protein eS24 RPS24B)
- ISM1 (isoleucine--tRNA ligase ISM1)
- RPS28A (40S ribosomal protein eS28 RPS28A)
- MES1 (methionine--tRNA ligase MES1)
- RPS8A (40S ribosomal protein eS8 RPS8A)
- RPL33B (60S ribosomal protein eL33 RPL33B)
- RPS30A (40S ribosomal protein eS30 RPS30A)
- RPL9A (60S ribosomal protein uL6 RPL9A)
- NEW1 (New1p)
- MRP17 (mitochondrial 37S ribosomal protein bS6m MRP17)
- GLN4 (glutamine--tRNA ligase)
- RPL34B (60S ribosomal protein eL34 RPL34B)
- RPL15B (60S ribosomal protein eL15 RPL15B)
- GUS1 (glutamate--tRNA ligase GUS1)
- RPL2B (60S ribosomal protein uL2 RPL2B)
- RPS11B (40S ribosomal protein uS17 RPS11B)
- MRP2 (mitochondrial 37S ribosomal protein uS14m MRP2)
- RPS28B (40S ribosomal protein eS28 RPS28B)
- RPL36B (60S ribosomal protein eL36 RPL36B)
- MRP21 (mitochondrial 37S ribosomal protein bS21m MRP21)
- RPL13B (60S ribosomal protein eL13 RPL13B)
- RML2 (mitochondrial 54S ribosomal protein uL2m RML2)
- RPL43B (60S ribosomal protein eL43 RPL43B)
- RPL13A (60S ribosomal protein eL13 RPL13A)
- RPL23A (60S ribosomal protein uL14 RPL23A)
- RPL37A (60S ribosomal protein eL37 RPL37A)
- MRPL1 (mitochondrial 54S ribosomal protein uL1m MRPL1)
- RPS3 (40S ribosomal protein uS3 RPS3)
- RTC6 (mitochondrial 54S ribosomal protein bL36m RTC6)
- RPL31B (60S ribosomal protein eL31 RPL31B)
- RPL40A (ubiquitin-60S ribosomal protein eL40 RPL40A fusion protein)
- RLI1 (Fe-S cluster-binding ribosome biosynthesis protein)
- RPS21A (40S ribosomal protein eS21 RPS21A)
- MRPL9 (mitochondrial 54S ribosomal protein uL3m MRPL9)
- RPS26A (40S ribosomal protein eS26 RPS26A)
- RPL18B (60S ribosomal protein eL18 RPL18B)
- RPL14A (60S ribosomal protein eL14 RPL14A)
- RPS12 (40S ribosomal protein eS12 RPS12)
- MRPL4 (mitochondrial 54S ribosomal protein uL29m MRPL4)
- RPL21B (60S ribosomal protein eL21 RPL21B)
- MRPL38 (mitochondrial 54S ribosomal protein uL14m MRPL38)
- RPL42B (60S ribosomal protein eL42 RPL42B)
- RPS6A (40S ribosomal protein eS6 RPS6A)
- MRPS9 (mitochondrial 37S ribosomal protein uS9m MRPS9)
- SWS2 (mitochondrial 37S ribosomal protein uS13m SWS2)
- RPS0A (40S ribosomal protein uS2 RPS0A)
- RPS17A (40S ribosomal protein eS17 RPS17A)
- RPL16A (60S ribosomal protein uL13 RPL16A)
- RPL17A (60S ribosomal protein uL22 RPL17A)
- RPL15A (60S ribosomal protein eL15 RPL15A)
- RPL31A (60S ribosomal protein eL31 RPL31A)
- RPL2A (60S ribosomal protein uL2 RPL2A)
- RPS30B (40S ribosomal protein eS30 RPS30B)
- RPL25 (60S ribosomal protein uL23 RPL25)
- RPL6B (60S ribosomal protein eL6 RPL6B)
- RPL1B (60S ribosomal protein uL1 RPL1B)
- RPL43A (60S ribosomal protein eL43 RPL43A)
- VAS1 (valine--tRNA ligase)
- RPL1A (60S ribosomal protein uL1 RPL1A)
- RPS18A (40S ribosomal protein uS13 RPS18A)
- RPL33A (60S ribosomal protein eL33 RPL33A)
- RPS18B (40S ribosomal protein uS13 RPS18B)
- RPS11A (40S ribosomal protein uS17 RPS11A)
- RPL20A (60S ribosomal protein eL20 RPL20A)
- RPL5 (60S ribosomal protein uL18 RPL5)
- RPS9A (40S ribosomal protein uS4 RPS9A)
- RPS15 (40S ribosomal protein uS19 RPS15)
- RPL41A (60S ribosomal protein eL41 RPL41A)
- RPS6B (40S ribosomal protein eS6 RPS6B)
- RPL22B (60S ribosomal protein eL22 RPL22B)
- RPS19B (40S ribosomal protein eS19 RPS19B)
- RPL29 (60S ribosomal protein eL29 RPL29)
- RPS9B (40S ribosomal protein uS4 RPS9B)
- RSM22 (tRNA methyltransferase RSM22)
- RPL22A (60S ribosomal protein eL22 RPL22A)
- RPL26A (60S ribosomal protein uL24 RPL26A)
- MRPL10 (mitochondrial 54S ribosomal protein uL15m MRPL10)
- RPL4B (60S ribosomal protein uL4 RPL4B)
- RPL18A (60S ribosomal protein eL18 RPL18A)
- MRPS16 (mitochondrial 37S ribosomal protein bS16m MRPS16)
- RPL42A (60S ribosomal protein eL42 RPL42A)
- RPS29B (40S ribosomal protein uS14 RPS29B)
- RPL14B (60S ribosomal protein eL14 RPL14B)
- MRPL39 (mitochondrial 54S ribosomal protein bL33m MRPL39)
- RPS7B (40S ribosomal protein eS7 RPS7B)
- RRF1 (Rrf1p)
- RPS31 (ubiquitin-40S ribosomal protein eS31 RPS31 fusion protein)
- MRPS8 (mitochondrial 37S ribosomal protein uS8m MRPS8)
- RPS22A (40S ribosomal protein uS8 RPS22A)
- RPL34A (60S ribosomal protein eL34 RPL34A)
- CRS1 (cysteine--tRNA ligase)
- NAM2 (leucine--tRNA ligase NAM2)
- RPS22B (40S ribosomal protein uS8 RPS22B)
- MRPL32 (mitochondrial 54S ribosomal protein bL32m MRPL32)
- RPS24A (40S ribosomal protein eS24 RPS24A)
- MRP4 (mitochondrial 37S ribosomal protein uS2m MRP4)
- RPL19A (60S ribosomal protein eL19 RPL19A)
- MRPS17 (mitochondrial 37S ribosomal protein uS17m MRPS17)

Genes annotated directly: involved in, IBA (6):
- TEF1 (translation elongation factor EF-1 alpha)
- MRPL11 (mitochondrial 54S ribosomal protein uL10m MRPL11)
- SUP35 (translation termination factor GTPase eRF3)
- TEF2 (translation elongation factor EF-1 alpha)
- MRPL27 (mitochondrial 54S ribosomal protein mL41 MRPL27)
- HBS1 (ribosome dissociation factor GTPase HBS1)

Genes annotated directly: involved in, IEA; IBA (30):
- MNP1 (mitochondrial 54S ribosomal protein bL12m MNP1)
- MRP35 (mitochondrial 54S ribosomal protein bL35m MRP35)
- MRP7 (mitochondrial 54S ribosomal protein bL27m MRP7)
- MRPL19 (mitochondrial 54S ribosomal protein uL11m MRPL19)
- MRPL22 (mitochondrial 54S ribosomal protein uL22m MRPL22)
- MRPL33 (mitochondrial 54S ribosomal protein uL30m MRPL33)
- MRPL40 (mitochondrial 54S ribosomal protein uL24m MRPL40)
- MRPL7 (mitochondrial 54S ribosomal protein uL5m MRPL7)
- MRPS12 (mitochondrial 37S ribosomal protein uS12m MRPS12)
- MRPS18 (mitochondrial 37S ribosomal protein uS11m MRPS18)
- MRPS28 (mitochondrial 37S ribosomal protein uS15m MRPS28)
- MRPS5 (mitochondrial 37S ribosomal protein uS5m MRPS5)
- RPL10 (60S ribosomal protein uL16 RPL10)
- RPL11A (60S ribosomal protein uL5 RPL11A)
- RPL11B (60S ribosomal protein uL5 RPL11B)
- RPL12A (60S ribosomal protein uL11 RPL12A)
- RPL12B (60S ribosomal protein uL11 RPL12B)
- RPL3 (60S ribosomal protein uL3 RPL3)
- RPS14A (40S ribosomal protein uS11 RPS14A)
- RPS1A (40S ribosomal protein eS1 RPS1A)
- RPS1B (40S ribosomal protein eS1 RPS1B)
- RPS2 (40S ribosomal protein uS5 RPS2)
- RPS23A (40S ribosomal protein uS12 RPS23A)
- RPS23B (40S ribosomal protein uS12 RPS23B)
- RPS27A (40S ribosomal protein eS27 RPS27A)
- RPS27B (40S ribosomal protein eS27 RPS27B)
- RPS4A (40S ribosomal protein eS4 RPS4A)
- RPS4B (40S ribosomal protein eS4 RPS4B)
- RPS5 (40S ribosomal protein uS7 RPS5)
- RSM7 (mitochondrial 37S ribosomal protein uS7m RSM7)
